# Telangiectasia

Organism: Homo sapiens
Source: Human Phenotype Ontology gene annotations

Telangiectasias refer to small dilated blood vessels located near the surface of the skin or mucous membranes, measuring between 0.5 and 1 millimeter in diameter. Telangiectasia are located especially on the tongue, lips, palate, fingers, face, conjunctiva, trunk, nail beds, and fingertips.

Genes with this phenotype in their diseases (63):
- NEU1 (neuraminidase 1): Congenital sialidosis type 2 (ORPHA:93400, occasional)
- PIGL (phosphatidylinositol glycan anchor biosynthesis class L): Hyperphosphatasia-intellectual disability syndrome (ORPHA:247262, occasional)
- DIAPH1 (diaphanous related formin 1): Moyamoya disease (ORPHA:2573, very frequent)
- PIGO (phosphatidylinositol glycan anchor biosynthesis class O): Hyperphosphatasia-intellectual disability syndrome (ORPHA:247262, occasional)
- KCNAB2 (potassium voltage-gated channel subfamily A regulatory beta subunit 2): 1p36 deletion syndrome (ORPHA:1606, occasional)
- ERCC6 (ERCC excision repair 6, chromatin remodeling factor): UV-sensitive syndrome 1 (OMIM:600630, 1/1); De Sanctis-Cacchione syndrome (OMIM:278800, 2/2)
- GDF2 (growth differentiation factor 2): Hereditary hemorrhagic telangiectasia (ORPHA:774, very frequent); telangiectasia, hereditary hemorrhagic, type 5 (OMIM:615506, 3/3)
- PTEN (phosphatase and tensin homolog): Bannayan-Riley-Ruvalcaba syndrome (ORPHA:109, occasional)
- ERCC2 (ERCC excision repair 2, TFIIH core complex helicase subunit): trichothiodystrophy 1, photosensitive (OMIM:601675); xeroderma pigmentosum group D (OMIM:278730); Xeroderma pigmentosum (ORPHA:910, very frequent)
- PORCN (porcupine O-acyltransferase): focal dermal hypoplasia (OMIM:305600)
- DDB2 (damage specific DNA binding protein 2): xeroderma pigmentosum group E (OMIM:278740); Xeroderma pigmentosum (ORPHA:910, very frequent)
- PIGV (phosphatidylinositol glycan anchor biosynthesis class V): Hyperphosphatasia-intellectual disability syndrome (ORPHA:247262, occasional)
- XPA (XPA, DNA damage recognition and repair factor): xeroderma pigmentosum group A (OMIM:278700); Xeroderma pigmentosum (ORPHA:910, very frequent)
- ERCC5 (ERCC excision repair 5, endonuclease): Xeroderma pigmentosum (ORPHA:910, very frequent)
- DPM1 (dolichyl-phosphate mannosyltransferase subunit 1, catalytic): congenital disorder of glycosylation type 1E (OMIM:608799)
- MMP23B (matrix metallopeptidase 23B): 1p36 deletion syndrome (ORPHA:1606, occasional)
- RNF168 (ring finger protein 168): RIDDLE syndrome (ORPHA:420741, occasional)
- LIG4 (DNA ligase 4): DNA ligase IV deficiency (OMIM:606593, 1/4)
- ERCC3 (ERCC excision repair 3, TFIIH core complex helicase subunit): Xeroderma pigmentosum (ORPHA:910, very frequent)
- NAGA (alpha-N-acetylgalactosaminidase): Alpha-N-acetylgalactosaminidase deficiency type 1 (ORPHA:79279, frequent)
- COL7A1 (collagen type VII alpha 1 chain): Localized dystrophic epidermolysis bullosa, acral form (ORPHA:158673, frequent)
- PRDM16 (PR/SET domain 16): 1p36 deletion syndrome (ORPHA:1606, occasional)
- ENG (endoglin): Hereditary hemorrhagic telangiectasia (ORPHA:774, very frequent); telangiectasia, hereditary hemorrhagic, type 1 (OMIM:187300, 1/1)
- EPHB4 (EPH receptor B4): capillary malformation-arteriovenous malformation 2 (OMIM:618196)
- PGAP2 (post-GPI attachment to proteins 2): Hyperphosphatasia-intellectual disability syndrome (ORPHA:247262, occasional)
- TREX1 (three prime repair exonuclease 1): retinal vasculopathy with cerebral leukoencephalopathy and systemic manifestations (OMIM:192315); Retinal vasculopathy with cerebral leukoencephalopathy and systemic manifestations (ORPHA:247691, occasional)
- HSPG2 (heparan sulfate proteoglycan 2): 1p36 deletion syndrome (ORPHA:1606, occasional)
- LUZP1 (leucine zipper protein 1): 1p36 deletion syndrome (ORPHA:1606, occasional)
- CASZ1 (castor zinc finger 1): 1p36 deletion syndrome (ORPHA:1606, occasional)
- ATR (ATR checkpoint kinase): familial cutaneous telangiectasia and oropharyngeal predisposition cancer syndrome (OMIM:614564, 12/12)
- BMPR2 (bone morphogenetic protein receptor type 2): pulmonary hypertension, primary, 1 (OMIM:178600)
- ANAPC1 (anaphase promoting complex subunit 1): Rothmund-Thomson syndrome type 1 (ORPHA:221008, frequent)
- TALDO1 (transaldolase 1): Transaldolase deficiency (ORPHA:101028, frequent); transaldolase deficiency (OMIM:606003)
- UVSSA (UV stimulated scaffold protein A): UV-sensitive syndrome 3 (OMIM:614640)
- USB1 (U6 snRNA biogenesis phosphodiesterase 1): poikiloderma with neutropenia (OMIM:604173, 1/3)
- STING1 (stimulator of interferon response cGAMP interactor 1): STING-associated vasculopathy with onset in infancy (OMIM:615934, 6/6)
- PIGY (phosphatidylinositol glycan anchor biosynthesis class Y): Hyperphosphatasia-intellectual disability syndrome (ORPHA:247262, occasional)
- BLM (BLM RecQ like helicase): Bloom syndrome (ORPHA:125, occasional)
- XPC (XPC complex subunit, DNA damage recognition and repair factor): xeroderma pigmentosum group C (OMIM:278720, 2/2); Xeroderma pigmentosum (ORPHA:910, very frequent)
- ACTA2 (actin alpha 2, smooth muscle): Moyamoya disease (ORPHA:2573, very frequent)
- RNF213 (ring finger protein 213): Moyamoya disease (ORPHA:2573, very frequent)
- PDPN (podoplanin): 1p36 deletion syndrome (ORPHA:1606, occasional)
- BMP2 (bone morphogenetic protein 2): hemochromatosis type 1 (OMIM:235200)
- POLH (DNA polymerase eta): Xeroderma pigmentosum variant (ORPHA:90342, frequent)
- SKI (SKI proto-oncogene): 1p36 deletion syndrome (ORPHA:1606, occasional)
- PIGW (phosphatidylinositol glycan anchor biosynthesis class W): Hyperphosphatasia-intellectual disability syndrome (ORPHA:247262, occasional)
- HFE (homeostatic iron regulator): hemochromatosis type 1 (OMIM:235200)
- ERCC4 (ERCC excision repair 4, endonuclease catalytic subunit): Xeroderma pigmentosum (ORPHA:910, very frequent)
- PGAP3 (post-GPI attachment to proteins phospholipase 3): Hyperphosphatasia-intellectual disability syndrome (ORPHA:247262, occasional)
- RECQL4 (RecQ like helicase 4): Rothmund-Thomson syndrome type 2 (OMIM:268400)
- RERE (arginine-glutamic acid dipeptide repeats): 1p36 deletion syndrome (ORPHA:1606, occasional)
- CILK1 (ciliogenesis associated kinase 1): Cranioectodermal dysplasia 6 (OMIM:621337, 1/1)
- STXBP1 (syntaxin binding protein 1): 9q33.3q34.11 microdeletion syndrome (ORPHA:495818, occasional)
- LMX1B (LIM homeobox transcription factor 1 beta): 9q33.3q34.11 microdeletion syndrome (ORPHA:495818, occasional)
- CCM2 (CCM2 scaffold protein): cerebral cavernous malformation 2 (OMIM:603284)
- ACVRL1 (activin A receptor like type 1): Hereditary hemorrhagic telangiectasia (ORPHA:774, very frequent)
- SPEN (spen family transcriptional repressor): 1p36 deletion syndrome (ORPHA:1606, occasional)
- GABRD (gamma-aminobutyric acid type A receptor subunit delta): 1p36 deletion syndrome (ORPHA:1606, occasional)
- PRKCZ (protein kinase C zeta): 1p36 deletion syndrome (ORPHA:1606, occasional)
- UBE4B (ubiquitination factor E4B): 1p36 deletion syndrome (ORPHA:1606, occasional)
- ANO1 (anoctamin 1): Moyamoya disease (ORPHA:2573, very frequent)
- SMAD4 (SMAD family member 4): Hereditary hemorrhagic telangiectasia (ORPHA:774, very frequent); juvenile polyposis/hereditary hemorrhagic telangiectasia syndrome (OMIM:175050, 9/14)
- PNKP (polynucleotide kinase 3'-phosphatase): Ataxia-oculomotor apraxia type 4 (ORPHA:459033)

Genes in whose patients this phenotype was looked for and not seen (2):
- GUK1 : mitochondrial DNA depletion syndrome-21 (OMIM:621071, 0/1)
- MRE11 (MRE11 double strand break repair nuclease): ataxia-telangiectasia-like disorder 1 (OMIM:604391, 0/2)

Further genes annotated to more specific terms (95):
ABCC6, ACD, ANTXR2, ARL6IP6, ARPC4, ARX, ATM, ATRX, CAST, CAV1, CCN2, CCR6, CIB1, COL3A1, CTC1, CTNNB1, CTSA, CYLD, DKC1, DNAJC30, ELMO2, ENPP1, FERMT1, FRG1, FZD4,
GLA, GNA11, GNAQ, GNPTAB, GPR35, GUK1, HLA-DRB1, IARS2, IL7, IRF5, KIAA0319L, KIT, LBR, LIG1, LMNA, LRP5, LRRC8C, MASP1, MST1, MT-ATP6, MT-CO1, MT-CO3, MT-CYB, MT-ND1, MT-ND2,
MT-ND4, MT-ND4L, MT-ND5, MT-ND6, NBN, NDP, NDUFS2, NF1, NHP2, NOP10, NPM1, OSBPL2, PARN, PCNA, PEPD, PEX6, PIK3CA, POLD1, POLE, PPP2R5C, RTEL1, SASH1, SDHD, SEMA4D, SETD2,
SETX, SLC29A3, SLC2A10, SLC37A4, SOX18, STN1, TCF4, TERC, TERT, TINF2, TMC6, TMC8, TSPAN12, TTI1, TYMS, VPS53, WNT10A, WRAP53, WRN, ZNF408

Identifier: HP:0001009
Synonyms: Telangiectases
Parent terms: is a Vascular skin abnormality
Child terms with annotated genes: Nail bed telangiectasia (2); Diffuse telangiectasia (1); Telangiectasia macularis eruptiva perstans (1); Retinal telangiectasia (27); Cutaneous telangiectasia (3); Mucosal telangiectasiae (34); Telangiectasia of the skin (81)
